5'-(N(7)-methylguanosine 5'-triphospho)-[mRNA] hydrolase activity
Sus scrofa, Gene Ontology annotations

Catalysis of the reaction: a 5'-end (N7-methyl 5'-triphosphoguanosine)-ribonucleoside in mRNA + H2O = a 5'-end phospho-ribonucleoside in mRNA + N7-methyl-GDP + H+.

Identifier: GO:0140933
Synonyms: m(7)GpppN-mRNA hydrolase activity
Parent terms: is a pyrophosphatase activity
Aspect: molecular function
Evidence codes: IBA biological aspect of ancestor; IEA electronic annotation; ISS sequence or structural similarity

Genes annotated directly (5):
- DCP1A (decapping mRNA 1A): enables, IEA; ISS
- DCP1B (decapping mRNA 1B): enables, IEA
- DCP2 (decapping mRNA 2): enables, IEA; IBA
- NUDT16 (nudix hydrolase 16): enables, IEA
- NUDT17 (nudix hydrolase 17): enables, IEA
